Organism: Pseudomonas aeruginosa PAO1
Source: Gene Ontology annotations
Aspect: biological process
Evidence codes: IEA electronic annotation

Genes annotated directly: involved in, IEA (9):
PA0206 potA2 spuF PA0204 PA0326 PA0603 spuH PA0324 potC

Further genes annotated to more specific terms (9):
PA0605 spuG PA1540 PA0325 PA0205 PA3253 PA1541 potB PA3252

GO term: polyamine transmembrane transport
The process in which a polyamine macromolecule is transported across a membrane.
Identifier: GO:1902047
Parent terms: is a polyamine transport; is a transmembrane transport
Child terms with annotated genes: spermidine transmembrane transport (9)
